Gene list: NR2F2-19796622
Species: Mus musculus
Database: Enrichr library ESCAPE
Study: PMID:19796622
Set type: gene sets from embryonic stem cell studies: binding targets, perturbation responses, interactions and screen hits
Resource: http://www.maayanlab.net/ESCAPE/

Up-regulated or higher (1279):
0610005C13Rik, 1700003E24Rik, 1700008H02Rik, 1700011B04Rik, 1700016D02Rik, 1700016G22Rik, 1700016P03Rik, 1700018B24Rik, 1700023G08Rik, 1700024G13Rik, 1700027A07Rik, 1700039O17Rik, 1700052I22Rik, 1700063D05Rik, 1700097N02Rik, 1700109H08Rik, 1700121N20Rik, 1700126G02Rik, 1810059H22Rik, 1810062G17Rik, 2200002D01Rik, 2210009P08Rik, 2300002M23Rik, 2310030G06Rik, 2310031A07Rik,
2310065F04Rik, 2410124H12Rik, 2500004C02Rik, 2610035D17Rik, 4831426I19RIK, 4833419E13Rik, 4930430J02Rik, 4930503E14Rik, 4930515G16Rik, 4930519F16Rik, 4930578G10Rik, 4931420L22Rik, 4931432P07Rik, 4932412D23Rik, 4932429P19Rik, 4933408N05Rik, 4933412E12Rik, 4933432G23Rik, 5033426E14Rik, 5730510P18Rik, 5730596B20Rik, 6030442E23Rik, 6230400D17Rik, 6430503K07Rik, 6430548M08Rik,
6720468P15Rik, 8430425A16Rik, 9030613N10Rik, 9030625G05Rik, 9230110I02Rik, 9630013K17Rik, 9630045H20Rik, A030005L19Rik, A130078K24Rik, A2m, A430060F13Rik, A530040E14Rik, A630012P03Rik, A730049H05Rik, A830008E24Rik, A830058I18Rik, A830092I05Rik, Aard, Abcb11, Abcb5, Abcc12, Dcc, Abcg5, Abhd2, Ablim2,
Abr, Ackr2, Acot1, Acoxl, Acsbg2, Acss3, Acta1, Acta2, Actg2, Actl11, Actn2, Adam19, Adam32, Adam8, Adamts10, Adamts14, Adamts7, Adamts9, Adap1, Adap2, Adcy2, Adcy5, Adgrf5, Adh6a, Adora1,
AF067061, AF067063, Afap1, Afap1l2, Afp, Ago4, Agpat3, Agxt, Ahnak, Ahnak2, Ahsg, AI413194, AI427809, AI848258, Aif1l, Akr1c13, Akr1c21, Aldh1a3, Aldh1b1, Aldh3a1, Alk, Alox12e, Alox15, Alpl, Alppl2,
Alyreffm2, Amot, Amotl2, Ampd3, Ankrd22, Ankrd33b, Anxa11, Aox3, Aox4, Ap3b2, Apba1, Apobec2, Apof, Apol10b, Apol6, Aqp9, Arap3, Arg2, Arhgap24, Arhgef28, Arhgef9, Arl4aos, Armcx3, Armcx4, Arpp21,
Dok1, Asb10, Ascl2, Asgr2, Asz1, Atp1a2, Atp6v0a4, Atp6v1c2, AU015228, AU015836, AU018829, AU021092, Auts2, AY358078, AY761184, B130040O20Rik, B230323A14Rik, B3galnt1, B3gnt5, B4galt1, Baiap3, Batf, Bbx, BC016579, BC049702,
BC049715, BC051019, BC051142, BC061212, BC080695, Bdkrb2, Bmal2, Bmp8a, Bmp8b, Brdt, Brwd1, Btn2a2, Btnl9, C030005H24Rik, C030013E06Rik, C030027H14Rik, C1qtnf1, C1qtnf9, C1ra, C230024C17Rik, C230031I18RIK, C77484, C78692, C86695, Ca14,
Ca5a, Cables1, Cabp4, Cabs1, Cacna1s, Cadm3, Calb2, Calcoco2, Calml4, Capn6, Cpb2, Card10, Card11, Card19, Cartpt, Casq2, Castor1, Cbfa2t3, Ccdc169, Ccdc172, Ccdc180, Ccdc198, Ccl25, Ccn1, Ccn2,
Ccn4, Ccser1, Cd163, Cd248, Cd274, Cd37, Cd40, Cd55, Cd55b, Cd6, Cd7, Cd79a, Cd8b1, Cdc42ep1, Cdh13, Cdh17, Cdh2, Cdh3, Cdk5r1, Cdkn1a, Cdo1, Ceacam1, Ceacam10, Ceacam2, Celf6,
Celrr, Cep112, Cerk, Cers4, Cfap161, Cfap299, Cfap57, Cfap61, Chct1, Chi3l1, Chit1, Chl1, Chrm3, Chrna1, Chrna4, Chrnb2, Chst1, Chst13, Cidec, Cilp2, Cited1, Ckb, Clca1, Cldn23, Clec10a,
Clic3, Clic5, Clmn, Clps, Cltb, Clu, Cmbl, Cmtm3, Cnrip1, Cntnap3, Coch, Col14a1, Col24a1, Col27a1, Col4a1, Col5a1, Col5a2, Col7a1, Col9a2, Cox8c, Coxfa4l2, Cplx2, Cplx3, Cpm, Cpne2,
Cpsf4l, Cpxm2, Crabp2, Crb2, Creb3l2, Crisp4, Crtac1, Cryab, Crygb, Cryge, Crygf, Cspg5, Cst3, Gip, Ctdspl, Ctla2a, Ctsm, Ctss, Ctsw, Cttnbp2, Cx3cl1, Cxcl10, Cxcl17, Cyp24a1, Cyp26a1,
Cyp26b1, Cyp2c55, Cyp4a12b, CYPT8, CYPT9, Cysltr1, Cytl1, D630003M21Rik, D730003K21Rik, D7Zem2, D830013H23Rik, D830030K20Rik, Dapk2, Dclk1, Ddah2, Ddr2, Defb10, Defb25, Dgat2, Dicer1, Dkk1, Dlx1as, Dmkn, Dmrtc1c1, Dmrtc2,
Dnah10, Dnah2, Dnah2os, Dnah8, Dner, Dnmt3bos, Dppa3, Dpysl2, Dpysl3, Dpysl4, Dram1, Drd1, Dusp26, Dusp4, Dusp5, Dux, DUXBL, Dydc2, E030011O05Rik, E130006D01Rik, E130006N16RIK, E330020D12Rik, E330037M01Rik, Ebp, Eci3,
Edn1, Eef2k, Efcab3, Efcab5, Efemp2, Efna3, Efna4, Efnb3, EG226955, EG666699, EG668730, Egfl6, Ehf, Lbp, Eif1a, Eif1ad15, Elavl1, Elf5, Emp2, En1, En2, Endod1, Endou, Entpd2, Entpd3,
Eomes, Epas1, Eprn, Erap1, Erbb3, Ercc4, Esam, Esx1, Etohi8, Ets2, Etv1, Evx1, Evx1os, Eya1, Eya4, Fabp3, Fabp4, Fads1, Fads2, Fam110c, Fam163a, Fam169b, Fam170b, Fam236c, Fam236e,
Fam53b, Fbln1, Fbxl22, Fbxo15, Fbxo27, Fbxo6, Fbxw16, Fbxw27, Fcgrt, Fcmr, Fes, Fezf2, Ffar4, Fgf18, Fgf21, Fgf5, Fgfbp1, Fgfr4, Fgg, Fgr, Fhl2, Flnb, Flt1, Flt4, Folr1,
Folr2, Frg2f8, Fsip1, Fxyd2, Fxyd6, Fxyd7, Fzd8, G0s2, G730013B05Rik, Gabrr1, Gad1, Gadd45b, Gadd45g, Galnt1, Galnt13, Gas6, Gata1, Gata3, Gbp2, Gbp2b, Gbp3, Gbp6, Gbp8, Gcnt3, Rgs16,
Gdpd2, Gfi1b, Ggt5, Ggta1, Gjb2, Gjb3, Gjb4, Gjb5, Gjd2, Glipr2, Glis3, Glod5, Glrx, Glul, Gm1070, Gm11545, GM1387, GM1467, Gm16478, Gm4567, Gm4779, Gm4793, Gm4990, Gm5, Gm5301,
Gm5533, Gm5622, Gm5891, Gm5989, Gm6117, Gm6189, GM6920, Gm7247, Gm7696, GM7963, Gm8437, Gm8613, Gm9124, Gmnn, Gna14, Gng13, Gng8, Gpat3, Gpc3, Gpha2, Gpr20, Gpr37l1, Gpr83, Gprc5a, Gprin1,
Gpx7, Grid2, Grifin, Grip2, Gsg1, Gsta2, Gstm1, Gucy2c, H2bw2, H60a, H60c, Hapln2, Hapln3, Hbb-bh1, Hebp1, Hepacam, Herc6, Hes3, Hesx1, Hip1, Hipk2, Hmcn2, Hmga2, Hmgb3, Hmx2,
Hoatz, Hormad2, Hrh3, Hs3st3b1, Hsd11b2, Hsd17b2, Hsd17b3, Hsh2d, Hspa12a, Hspa12b, Hspb2, Hspb3, Hspb8, Htr5b, Htra1, Hydin, Ict1os, Ier3, Ier5, Ifi27, Ifi35, Ifi47, Igf2bp1, Igf2os, Igfbp1,
Igfbp2, Igfbp5, Ighv6-7, Igll1, Igsf5, Igtp, Ikbke, Ikzf4, Il17b, Il17rb, Il17rc, Il1r2, Il1rl2, Il33, Il6ra, Il7r, Ildr1, Inafm2, Inhbe, Inpp4b, Inpp5j, Insc, Insl3, Iqgap2, Irag1,
Irf1, Irf2bpl, Irgm1, Irgm2, Irs2, Isg15, Itga1, Itga11, Itga9, Itih3, Jakmip1, Jdp2, Jph2, Kalrn, Kcna5, Kcne3, Kcng3, Kcnj12, Kcnq2, Kcns2, Kcnu1, Kctd12b, Kctd19, Kdr, Kirrel1,
Klf17, Klf8, Klhdc7a, Klhdc8b, Klhl29, Klhl35, Klk6, Krt14, Krt16, Krt17, Krt19, Krt27, Krt42, Krt7, Krt75, Krt79, Krtap4-13, Krtdap, Lama3, Lamc2, Lats2, Lax1, Lbhd2, Lclat1, Lct,
Lctl, Ldhc, Lfng, Lgals12, Lgals3bp, Lgals4, Lgals6, Lhfpl5, Lim2, Limch1, Liph, Lix1l, Lman1l, Lmcd1, Lmna, Lmo1, Lmx1a, LOC432488, LOC432562, LOC432875, LOC433082, LOC546296, LOC548103, LOC625360, LOC631151,
LOC639639, LOC675962, LOC676330, Lonrf2, Loxl1, Loxl2, Loxl3, Lpar1, Lrcol1, Lrig1, Lrp2, Lrrc18, Lrrc8c, Lrrk2, Lrrn2, Lsmem1, Ltbp1, Ly6g6e, Ly6k, Fez1, M1ap, Maf, Magea13, Man1a, Mapk10,
Mbl2, Mcam, Mcf2, Mcpt-ps1, Mdfi, Mdfic, Mesp1, Mettl24, Mex3b, Mfge8, Mfng, Mgat3, MGC118608, Mgll, Mgp, Mia, Miat, Mical2, Mip, Mir100hg, Mir22hg, Mir503hg, Mir9-2hg, Misp, Mob3c,
Mobp, Mogat1, Moxd1, Mpst, Mpz, Mpzl2, Mrpl17, Ms4a10, Ms4a4b, Ms4a4d, Msantd1, Msantd5f1, Msantd5f6, Msc, Mt4, Mtarc1, Muc16, Mustn1, Mx2, Myh4, Myh7, Nmi, Myo1f, Myo1h, Myocd,
Myog, Myom1, Mypn, Myrfl, n-THgtg5, Naalad2, Napsa, Nat8f2, Nav1, Nav3, Ncam1, Ndfip1, Nedd9, Nexn, Nfe2l3, Ngef, Ngfr, Nherf4, Nin, Ninj2, Ninl, Nkain4, Nkx2-2, Nkx2-4, Nkx2-9,
Nlrp4c, Nlrp4e, Nlrp5, Nod2, Nol4l, Nostrin, Notch1, Npas1, Nppb, Npr2, Npy4r, Nr2e3, Nr2f1os, Nr6a1, Nrg1, Nrg4, Nrgn, Nrxn3, Nsg2, Ntn3, Ntrk1, Ntrk3, Nuak1, Nuak2, Nup62cl,
Nupr1, Nxf2, Nxf3, Nxpe4, Oas2, Obox6, Obscn, Obsl1, Oplah, Opn4, Oprl1, Or10a5, Or10al3, Or10al4, Or13g1, Or1e17, Or1e1c, Id3, Or1n1b, Or1n2, Or56b1b, Or5d40, Or5p60, Or6c217, Or6d12,
Or8b3, Or8b35, Osm, Ott, Otud7a, Otx2, Otx2os1, Ovol3, P3h4, Pabpc6, Padi6, Pakap, Papolb, Paqr9, Parvb, Pcdh8, Pclo, Pcmt1, Pcolce2, Pcp4l1, Pcsk9, Pde1a, Pdgfrl, Pdha2, Pdlim2,
Pdlim4, Pdpn, Pdzd7, Pecam1, Peg12, Per2, Pgm5, Phf11c, Phf11d, Phlda1, Phldb1, Pibf1, Pik3cb, Pik3r3, Pknox2, Pla1a, Pla2g12b, Pla2g7, Plaat1, Plac1, Platr14, Platr26, Plaur, Plb1, Plcd4,
Plekhf1, Plekhg3, Plekho1, Plpp1, Plxnc1, Pnma5, Podxl, Pom121l2, Porcn, Ppp1r16b, Ppp1r36, Pramel17, Pramel31, Pramel39-ps, Pramel3a, Pramel3c, Pramel4, Pramel48, Prdm8, Prg4, Prickle2, Prkch, Prnd, Prob1, Proser2,
Prr33, Prrc1, Prrt3, Prrx2, Prss12, Prss23, Prss35, Prxl2a, Psmb10, Psmb8, Psme2, Ptgds, Ptges, Ptgs1, Ptgs2, Pth1r, Ptpn13, Ptpn20, Ptprb, Pttg1ip2, Pxdn, Pmp22, Pycard, Pygl, Pzp2,
Rab11fip5, Rab27a, Rab39a, Rab6b, Rad51ap2, Radil, Ramp2, Rapgef2, Rasa4, Rasgef1c, Rassf5, Rbfox1, Rbm44, Dsc1, Rcsd1, Rdh10, Rdh8, Reg1, Reg3b, Rgs8, Rhbdl2, Rhbdl3, Rhov, Rhox2b, Rhox6,
Rhox9, Rhpn1, Rhpn2, Rin3, Rit2, Rlbp1, Rnf112, Rnf135, Rnf182, Rnf19b, Rnf213, Rnf227, Rnf32, Robo3, Robo4, Ropn1l, Ror1, RP23-331L12.8, Rragd, Rrbp1, Rsad2, Rtp4, Rusc1, Rxra, S100a14,
S100a16, S100a5, S100a6, Saa2, Saa3, Sack1e, Sacs, Sardh, Sash1, Sash3, Satb2, Scd1, Scgn, Scn2b, Scn3a, Scx, Sdc3, Sema6a, Serpinb1a, Serpinb1b, Serpinb1c, Serpinb6a, Serpinb6c, Serpinb6d, Serpinb9b,
Serpinh1, Sesn3, Setx, Sez6, Sfmbt2, Sgk1, Spp1, Sh2d3c, Sh3bgrl, Sh3bp4, Sh3pxd2b, Sh3rf2, Sh3tc1, Sh3tc2, Shisa4, SI, SIGLEC5, Sipa1l1, Sis, Slamf9, Slc12a2, Slc15a2, Slc16a5, Slc16a9, Slc1a4,
Slc22a28, Slc22a30, Slc23a3, Slc25a2, Slc27a5, Slc28a2, Slc2a6, Slc30a2, Slc35f4, Slc35g1, Slc35g2, Slc38a5, Slc38a7, Slc39a4, Slc43a3, Slc45a2, Slc45a3, Slc4a1, Slc4a2, Slc51a, Slc5a1, Slc5a3, Slc6a15, Slc6a3, Slc7a10,
Slc7a8, Slc7a9, Slc9a9, Smim41, Smpd3, Sms, Smyd1, Snai1, Sntg2, Snx1, Snx10, Snx20, Socs1, Sohlh1, Sohlh2, Sox13, Sox18, Sox30, Sp110, Sp140l1, Sp140l2, Spata13, Spdye4b, Speer4cos, Speer9-ps1,
Spesp1, Spi1, Spink7, Spint5, Spmip1, Spo11, Srgap1, Srrm4, Srrm4os, Sstr2, Ssxb1, St8sia6, Stard8, Stk32a, Stk32b, Stk35, Stmn3, Stom, Stra6, Stra6l, Stx3, Stxbp1, Styxl1, Sult2b1, Susd3,
Sv2c, Sycp1, Sycp1-ps1, Sync, Syne2, Synj2, Synpo, Synpo2l, Syt4, Tac4, Taf7l2, Tagln3, Tap2, Tapbp, Tapbpl, Tas2r116, Tatdn2, Tbc1d9, Tcim, Tcl1, Tcp11x2, Tcstv1a, Tcstv3, Tcstv5a, Tcstv6a,
Tdpoz3, Tdpoz4, Tdpoz5, Tdpoz8, Tdrd6, Tdrd7, Tead2, Tekt1, Terb1, Tes, Tex101, Tex12, Tex13b, Tex15, Tex19.1, Tex19.2, Tex21, Tfap2c, Tfpi, Tgfb2, Tgfbi, Tgfbr2, Tgfbr3, Th, Thap2,
Thbd, Thbs1, Them5, Thy1, Tie1, Timp4, Tlnrd1, Tlr5, Tm9sf5, Tmc5, Tmc7, Tmem130, Tmem243, Tmem255b, Tmem40, Tmem44, Tmem45b, Tmem63c, Tmem92, Tmprss5, Tmprss7, Tmt1b, Tnfrsf19, Tnfrsf21, Tnfrsf22,
Tnik, Tnnc2, Tnnt1, Tnnt3, Tnxb, Tox3, Tpo, Tppp3, Tprg1, Trh, Trim12c, Trim30a, Trim43a, Trim43b, Trim7, Trp53rkb, Trpv4, Tsku, Tspan17, Tspan32, Tspan8, Tsx, Ttc9, Ttc9b, Tuba1a,
Tubb2a, Tubb3, Tunar, Txlnb, U90926, Ubash3b, Ube2u, Ubtd1, Ubtfl1, Ucma, Ulbp1, Ulk1, Unc5cl, Upk3b, Usp17la, Usp17lb, Usp17lc, Usp17ld, Usp26, Ust, Uty, Vash1, Vgll3, Vim, Vmn1r227,
Vmn2r53, Vpreb1a, Vstm2l, Vstm5, Vwce, Wdfy4, Wdr86, Wfdc10, Wfdc12, Wfdc2, Wfdc9, Wls, Wnk4, Wnt2b, Wnt4, Xaf1, Xbp1, Xist, Xlr3a, Xlr3c, Xlr4a, Xlr4b, Xlr4c, Xlr5c, Xpnpep2,
Yes1, Zbtb10, Zbtb44, Zc3hav1l, Zcchc24, Zdhhc19, Zdhhc22, Zeb1, Zfp202, Zfp264, Zfp318, Zfp352, Zfp428, Zfp459, Zfp516, Zfp520-ps, Zfp560, Zfp59, Zfp607b, Zfp677, Zfp704, Zfp819, Zfp90, Znfx1, Znhit6,
Znrf1, Zscan4c, Zscan5b, Zyg11a

Down-regulated or lower (1177):
Ank1 Cd109 9630014M24Rik Tle6 Ankrd63 Acp6 Mapk13 Mrpl34 Hes1 Galnt3 Ggt1 Meis1 Egr1 Dleu2 Pof1b Elavl4 Raet1c Amelx Stim1 S100pbp Gm7160 Cdkn1c Lsamp Pstpip2 Hpn
Lacc1 Nkx6-3 Aldh1a2 Pcdhb21 Kcna1 Pon2 Cdx4 Slc44a4 Adcy9 Chst15 Lrrc49 Six1 Slc6a17 Hoxa5 Rap2c Ndp Dclk2 9430069I07Rik Or14a260 Elmo1 1700042O10Rik Pmm1 Tcf7 Sh3gl2 Spag4
Cthrc1 4931422A03Rik Zhx1 Dffb Faxc Kcnj15 Mmd2 Pou6f1 Ehhadh Ppp2r2c Ankrd34a Gfra1 Scgb1c1 Wnt8a Pcgf5 Dll1 Cxxc5 Calcrl Kirrel2 Ghrl Azin2 Dock11 AB041803 Vegfb Higd1c
Fbxo43 Lurap1l Dtna Phox2a Ca13 6330562C20Rik Garin5a Slc24a1 Plcxd3 Hoxb7 Neurod5 Tbc1d10c Ssbp2 Enkur Phf19 Lin7b Slc23a2 Stxbp6 Lactb Xirp2 Gm10283 Ctcflos Sel1l3 Mapk4 Cdc42ep3
Hook1 Fah D8Ertd294e Or51v14 Tmeff2 E030013I19Rik Elovl6 Cacna1a Epb41l3 Csta2 Epdr1 Insl6 Poldip2 Ccdc68 4933406F09Rik Hdac9 Prr15 Zfp827 Rapgef4 Gata6 Sdr42e1 Nalcn Klc3 RP23-64F17.3 Cyp3a41b
Scrn2 Kcnh6 Timm21 AF529169 Fgf4 Orly 4930412M03Rik AI593442 Sgk3 Pip5k1a Pgm2 Cbarp Cfap221 Cops3 Dok5 Kcne5 Atp1a4 Slc9b2 Cul9 Or2r3 Cbln2 Prkag1 Tub Prkcg Cfc1
Acsm3 Itgbl1 Dlx5 Gsdme Slc9a7 Gm10010 Gm6658 Frrs1l St8sia3 Dspp Pkib Mxd1 Irx5 Pter Rarres1 Vwf Raet1a Rbm47 Cbr3 Gm9918 Slf1 Hapstr2 Alkal1 Procr Cimap3
2210409E12Rik BC068157 Ovol2 Schip1 1700003E16Rik Pdyn Gm11837 Spta1 Rsph4a Clcnkb Glb1l2 Cd96 C80143 Tet2 Clnk Kcnh8 Nrarp Gap43 Cisd3 Rnaset2b 4833419F23Rik H2-T13 Barx1 Six3 BC052688
Pla2g2c Slc67a1 Mup20 Ticam2 Hey1 Htr1d Ptgr3 Csta1 Nalf1 Pcdha4 Nefm Scrn1 Spaca9 Gask1b 2210039B01Rik Tmprss11d Nr2f1 2900026A02Rik Slc16a7 Trim14 Dusp3 Apob Igkc C530005A16Rik Itgb8
Arhgap27 Adhfe1 Wnt6 5430427N15Rik Tmem253 3100002H09Rik Mnx1 Etv4 Zer1 Rnf222 Rtl1 Pou3f3 Dach1 Irs4 Ube2e1 Epx Pde2a Mbnl3 Dclk3 Gm5820 Gm1322 T Chrna9 Macc1 Grhl3
Vmn1r33 Ift70a1 Nmnat3 Tmem62 Dtx4 Lefty2 Dpys Fem1al Pheta2 Zfp277 Piwil4 Creb3l1 A230048O21Rik Sema4a 1810024B03Rik Cidea Pou3f1 Slc28a3 Prkca Mmp11 Ift25 Tlr2 Capsl 4833422M21Rik Ccl17
Slc5a11 Wnt5a Kcnip2 Ido1 Ptger4 Akr1b8 Basp1 Sp8 Gpr171 Slitrk5 Fam169a Pip4k2b 4930429F24Rik 4833432E10Rik Smarcd3 Bspry 4930556M19Rik Svip Naaa Gm6522 LOC434335 Nqo2 Necab3 Asb4 Plekhh1
Alkbh2 Pde4d Tet3 Inhbb Cap2 Fgf14 Mycbpap Mtss1 Alpk3 Cobl Pde4a Hs3st4 Txlng Cyp2j13 Gypc Mirg Crxos Ces5a E130018N17Rik Ulbp3 Cldn34c1 Dennd2d Camk1d BC040756 Mtnr1b
Spata45 Ovol1 Stard6 Arhgef5 Kit Hpdl AI854517 Cyp2j5 Dsg1a Scg3 Gabra2 ABP1 Rasl10a Vmn1r67 Slc8b1 4930529C04Rik Comp Nkain2 Pcca Pygo1 Trav7-4 Cldn7 Frem2 Mei4 Mafb
Onecut1 Nlrp4f 2010010I01Rik Polr3gl LOC56304 Gm5602 B3gnt3 Ubxn10 BC028528 Potefam3e Tmem82 Tmcc3 1700016J18Rik Trib2 Gm94 Sertad4 Lrrc8b Xdh Foxp1 Ankrd9 Slc5a8 Sult6b1 Spsb4 Ppm1j Asap3
Ttll6 Susd1 Foxa2 Atp12a Dmrtb1 Snai3 Wipf3 Arap2 Trim67 Hacd4 Mkx Tns2 Adam25 Dock10 Gmfg Or11m3 Tmem229a Clca4a Nradd 4930429B21Rik Spink1 Slco3a1 Olig1 Plpp3 Clvs2
Vgll2 Vegfc Akap9 Gnb5 Ccdc171 Lgi2 Tmem59l Rasgrp4 Gm14092 Pdp1 Mrc2 Prr23a3 Pp2d1 Kifc2 Slain1 Thrb Frmd7 Fam131b St8sia4 Manba Crip3 Fam110d Kynu Spdya Mup8
H2-M5 Art1 Ly6g6f Cst13 Myl6b Tarm1 Rrm2b Igkv4-90 Cd200l1 Colec12 Hectd2 1700102P08Rik 5730416O20RIK Mir670hg Pabpc4 Crygn Cirbp Trf Armc3 9430085M18Rik Raver2 Nab1 9430047G12Rik Hoxb8 Or1n1
Crispld1 Spmip8 Cyp2c40 Art5 Bnipl Ptchd1 Zfp800 A730011C13Rik Fam89a Ramp3 Add1 Nhsl1 Slc17a9 1700024F20Rik Ppfia2 Pir Pcolce Usp53 Irx6 Neurod1 Egr4 Wfdc6a Grk3 Prom2 Sox1
Cacnb2 Dennd1b Trpc1 1700016F12Rik Runx3 Tmem116 Meg3 Gm525 Fbxo24 Dop1b Fam25a Ntm Emid1 4732416N19Rik C230040D14 Ddc Cgnl1 9430078G10Rik Efcab14 Fam162b Rom1 LOC627905 Slc43a1 Prrg3 Ano9
Casd1 Rest Bdh2 Serpinb9e 9930014A18Rik Atp8b5 Tmem229b Lamtor2 Tff3 Nacc1 Zfp708 Aadat Nudt12 Pitx2 Plxdc2 6720467L15RIK Rgs20 Aass Zfp786 Lrrc27 Rln3 Ccdc160 Kcnma1 Ell3 Slitrk3
9330159F19Rik Lhx2 Pycr2 Sorbs2 B830012L14Rik Slc25a13 Zfp551 Art4 Trmt9b Hebp2 Cacna1h Asxl3 Skil Frmd5 Nkain3 Tgm6 Pde4b Arhgap10 8430430B14Rik Pard3 Fxyd4 Sema5b Hivep2 Arfgef3 Adrb1
Ptpn6 Pde8a Nbeal2 Tpmt Gsta3 Hoxb4 Serpini1 Fgf13 Zfp467 Slc6a1 Gabra5 Izumo4 Akap7 Gpx2 Mllt6 Gemin7 Zswim6 Tbc1d4 A830049F12Rik Gm7932 Slc49a3 Tssk1 Hjv Avpr1a Ntrk2
Figla Sox7 Ptpmt1 Krabd5 Tor4a Calml3 Kis2 Tmprss12 Crip1 Kng1 AV226208 Tex14 Arhgef16 Wipf1 Runx1t1 Fads6 BC039632 Bend5 Or9a2 Mup4 Samd5 2300009A05Rik Fam221b Adcy7 Acsl6
Insm1 Stk4 Cyp2b23 Mbp Or6p1 Ubash3a Rnf144b Crebrf Gm6314 Grm6 Sfrp4 Galnt7 Tfap2d Fsd1l Pax6 Cebpe E030030I06Rik Ccdc69 Dmrt3 Gm1553 Spns3 Mmp15 Snx9 Pak3 Khsrp
Bcl2l15 Nhsl3 Iffo1 Zfp583 Enpp1 Dnmt3a Upk2 Or2ag2b Ap1m2 Prss8 Bcam Kcnt2 Armc2 Hes5 Mpv17l Meltf Lmo4 Tdrd5 Decr1 Stat6 Fhit AA388235 Or4c10b Ctbp2 Platr7
Trav7d-6 Zfp521 Ctrl Zfp52 Qprt Cfh Ackr4 Twist1 Zfp933 Lrch4 Lrrn4 Ica1l Nudt18 H1f3 Slc9a2 Tril Zfp273 Cfap20dc Gpr153 Dsg2 Oprk1 Pwwp2b Rbks Mfap3l Tgm1 Slc6a7
Grp Atp2b3 C330020E22Rik Ccdc122 Pirt Trim15 Cyp4x1 Aldh1a7 Trpc6 Kcnab2 C430042M11Rik Smc2os Lrrn3 Ptprjos1 Rara Zim1 Ttc12 Prss22 Rxrg Ssty1 Adgrg2 Foxo3 Stau2 Cgn Agrp
Akr1c18 Bcl2l14 Doc2a Sh2d1a Ppl Or7g18 Bhlhe22 Txndc2 Svopl Ppara Prss56 Cdh9 Or4c116 Slc16a11 Slc12a8 Mansc1 Gm5190 Frs3os Gm3716 Sec14l4 Emc9 9430065F17Rik Sp4 Jakmip2 Pde5a
Bicdl2 Pou4f3 Srpra Ucp1 Pramel52-ps St6gal1 Dlx4 Slc18a1 Usp15 Lrrc9 Tmem54 Tle5 Cyp39a1 Dzip3 Tmem63a Abcg1 Tfdp2 2310010J17Rik Gdf1 Mm2pr Hlf Foxl2 Chdh Msantd4 Upp1
Lpp Zfp641 Src Selenop 4931440P22Rik Ndrg2 Hoxc6 Myl7 Adam6b Akap19 A930025A13Rik Grtp1 Fam3d Otx1 Cdc50b Hs6st2 Raet1b Pdk1 Gpm6a B230206L02Rik 9530062K07Rik 5730424H11Rik Btla 4930551E15Rik Mapkapk3
Or5k1 P2ry1 Hoxb13 1700013H16Rik P2rx7 Irf5 Vmn1r32 Pm20d1 1700001O22Rik Ctxnd2 Skap2 Zfp781a Fgd4 Rufy2 Ins1 Rhog Camk2n1 Ackr3 Cfap43 Lad1 Vwa5b1 Mob3b Fhad1 C8a Hoxd13
H2-Ab1 Bmp6 Ereg Cxcl5 9130401L11Rik Mbnl1 Klk1b3 Il3ra 1700109G15Rik Pkd2l2 Cryba1 Slc26a9 Fgf8 Pla2g1b Snx24 Fam221a Fry Ifi211 Agbl5 Prr15l 4933429H19Rik Cerox1 Arhgef3 Tagap1 Or8d4
Rptn 4930405N21Rik Fetub Dlk1 Siah2 Zfand4 A730075L09Rik A230087F16Rik Akap14 Irx3 Lrrc8e Nphs1 St6galnac2 Stk26 Mycl Gm5468 Ltk Steap1 Etfbkmt Gngt2 Epb41l5 Nfkb1 Spata20 Zbtb7b Slc39a8
Npr3 Tnfaip8l3 Cdcp1 Ark2c Dnajc22 Plpp2 Klrb1c Jak3 Kcnk1 Kcnd2 Rian Plcxd1 Gm13032 Flrt1 Slc66a2 Patl2 Bmerb1 BC061237 Lratd2 Cldn4 Adad1 Igkv4-63 Gm16412 Ocln Pdzd2
Itln1 Hus1b Nipsnap2 Spats2l Kcnh1 Nr3c1 Sost Fezf1 2900005J15Rik Klk1b7-ps Thsd1 Gm3336 Arrdc1 C330026N13Rik Izumo2 Aff3 Bcorl1 Aqp3 Ubr7 Marveld3 Apol8 Nox4 Perp Gm9949 Klk1b1
Nt5e 4930448I18Rik Ncs1 Kcnj3 Cabyr Smyd2 Tyro3 Klk1b5 Sod1 Phlda2 Nhs Cyp7b1 Skor1 Spic ODZ3 Dleu7 Galt Npy Lifr Tmem220 Dnajc28 Ntn1 Aplp1 Spmip11 Sytl1
Bahcc1 Satb1 Enpp3 Epha1 Spaca1 Prph Hoxd11 Slc41a2 2210008F06Rik Gm5329 Ccdc194 Map3k8 9530020O07Rik 2810029C07Rik 3110005L24Rik Idua Has1 Zic2 Farp1 Tead3 Trim47 Gng11 Nbeal1 Vwa3b Abracl
Chpt1 Rhoc Lpgat1 Cracd Plag1 Cdyl2 Hoxa4 Zic5 Tbx4 Cnksr1 Mapk12 4931415C17Rik Il17re Gm5606 Notum Heatr6 Svop EST974366 Fhl4 Rnase2b Spred2 Efcab10 Ttll9 Matn3 Cyp11a1
St14 1110008E08Rik Cnpy1 Fut9 Cyp27a1 Trps1 9230114K14Rik 3110004A20Rik Stap2 Itm2b Fzd10 Nfatc1 4930452L12Rik Hoxa6 Chn2 4930521O11Rik Bmpr1b Myl3 Nhlrc1 Acp4 Adamtsl3 Opcml Mtcl3 BC026585 H2al1m
Klk1b26 4930455B14Rik Sgpp2 Syndig1 Crlf1 Pcdh17 Clip4 Rad51d Hipk4 Nrip1 Irx4 Dync2i2 Lekr1 Cracr2b C230037E05RIK Has2os Zfp423 Coq8a Sycp3 4930481B07Rik Map1a BC066135 Hoxb1 Bcl11b Arhgap18
Eif4e3 Foxd3 Lrp4 Epha2 Dhrs7 Gstm7 Gngt1 Cd300e Cacna1c Mmp14 Grhl2 Has2 Igsf21 Klk1b24 Gm15417 Prok2 Or8g2b Zfhx3 Stox2 Slco6b1 Tada1 Dmrt1 Fndc5 Acyp2 Igkv1-132
Ezr A330075M08Rik Hoxb2 Otop1 Abi3 E330033J05Rik Or8d1b Gbx1 Steap2 Masp1 Dpp4 2810459M11Rik Slc68a2 Lypd6b Cpvl Rap1gapos Pigz Oacyl Prkg2 Srxn1 Trim54 A930015D03Rik Cckbr Tnfrsf1b 1700123M08Rik
Kiss1r Acer1 Nfe2l2 Matk Ror2 Fam171b Slitrk4 Iglc3 Cyyr1 Gnat2 Cks1b Gja3 Large2 Hyi Scnn1g Spats1 Egr2 Hmga1b Sgsm2 Rimbp3 Rgs2 Fbp1 Mif4gd Tpsg1 Spon1
Kcnip3 Atp2c2 Itpka Ralyl Dct Pla2g10os Gbx2 1810007D17Rik Mal2 RP23-382C19.4 Ca3 Krt25 Gcm2 Samd12 Lag3 Inpp1 Ppil6 Zic1 Pcdhb20 Myb Slc47a1 Lmtk2 Cbx2 Hoxb5 Csf3r
Gm5086 Trpc3 E230012P03 Prima1 4930546C10Rik Lefty1 Zfp40 Prdm13 Fign Cntfr Krt12 Lrg1 Tnfsf13os Rabgap1l Tmem150a Ikzf2 Crb3 Rasgrf1 Gpx4 Rnd3 A930001C03Rik Gtf3a Rasl10b Pon3 Hmgcll1
Flt3 Shisa3 Grb7 Mpped2 Zbtb47 LOC433524 Pm20d2 Kcnk4 Smarca1 C130023O10Rik Akr1b7 Il13ra1 4833447P13Rik 1110032F04Rik AI597468 Itga8 Timd2 Phactr2 3830612M24 Wfdc15a Igkv4-69 Tmem217 Cyp2c54 Mfsd6 4633402D09Rik
Dusp9
